Organism: Homo sapiens
Source: ChEA3 tissue library, endocrine glands
Content: genes co-expressed with the factor in samples of this tissue

Co-expressed genes (300):
FOSB FOXJ1 JUND SRF CIMAP1C EGR3 AGR3 NR4A1 CCN2 BMP2 EGR1 IGHV3OR16-12 TEKT1 ATF3 GBP1 CFAP126 IGHV1-68 TRIB1 IER2 C6orf118 ZBED2 CPXM1 BTG2 BCAM ST6GALNAC2
CSRNP1 PLEKHO2 KLF6 ZFP36 PLAAT2 CCN1 COL23A1 SMR3A CAPSL ENTREP1 CLDN3 AC136616.3 TPPP RP11-96J19.1 CCL21 SOX9 SF1 UBC ERRFI1 JUNB GPRC5A BMP7 HSPA1A LY75 VEGFC
TPD52 KLF5 FOXA2 SOD3 MMP15 ZFP36L2 CPE EMP1 LTBP4 CD24 ID4 AIF1L HIRA ARC IGHV3-22 SDC2 FOS KCNA1 GOLGA8J SLC25A42 CRABP1 TMPRSS13 PRAG1 CLIC3 CDH16
CRY2 TG EPB41L4B SEMA4A C16orf89 MYADM IL22RA1 ARL14 VSIG2 MATN2 EPHB6 ZSCAN18 CERS4 SMOC2 RPL39P40 CNNM4 MUC15 RTN3 ESAM CD81 ECRG4 KLF2 SKI DUSP14 TAPBPL
CSGALNACT1 KIF12 MYLIP CCL8 ANXA9 PRDM16 TPMT FMOD RORC RRAD PRDM2 FOLR1 APMAP PDIA3 IGLV5-37 PPP1R14C SOCS3 ALKAL1 LBH GGTLC1 CRIP1 LGI3 CTD-3116E22.6 WFDC2 TOB2
IGHV1-67 IGKV1D-35 MBD6 IFT140 RP13-766D20.1 JUN SLC4A5 OLFML2A EPCAM CDR2 ASAH1 GPR132 SEMA3D PEBP4 PGF RING1 CWH43 NT5C2 ANGPTL1 LRRC75B DUSP1 CFAP276 DMRTC1B DPT GOLGA8N
TRBV18 RNASET2 TENT5B ISLR SLC20A2 UBALD1 PRSS16 LTBP3 KCTD10 TTYH2 TPPP3 LGR6 PKNOX2 CNN2 TEKT2 ID3 ARVCF VPS37B FHIP1B AKT2 NKX2-1 OR6R1P ABHD12 CLCNKB MCL1
IRF2BP2 MEPCE CDC50B F11R RP11-481H12.1 TOM1L2 CCNI IYD FAAH ALDH1A1 RAB11B TXNL1 KIT JUP DUOXA1 LRIG1 PHF1 IGHV3-63 ENDOU BEX2 SORD TSHR RIOX2 MKNK2 MAT2A
DRC1 SLCO2A1 RCBTB2 FAM181A CPQ PPARD USP54 TNFRSF11B CRIP2 APH1A MFAP4 SOSTDC1 MARCKSL1 SERTAD1 MFSD6L SLC25A25 PPP1R10 HSD17B3 C1orf210 NUAK2 PAX8 LRRC15 RP11-529A4.4 USP20 PBX4
FOXP4 TMEM50B DOC2GP REEP5 SCN4B GPR183 SCNN1B MTARC1 AC009237.17 AC009238.7 DNALI1 LHFPL1 FBF1 ASCL2 SLC38A10 MT1F PATZ1 SLC26A4 CLDN4 CRYAB HTR1E C16orf96 PLPP3 KCNK5 CNDP2
PRR15L KRT18 FGFR2 IQCN UBXN10 GALNT18 CDRT15P14 LIMK2 GLT8D2 RXRB CELSR2 ITM2B CAMK1D FZD1 CACNA1I SEPHS1P6 TRAF4 ARHGEF17 PRDM11 WSCD2 GRID1 DSTN AQP4 NTRK2 RUSF1
SLC1A1 TPT1 EBF4 GRAMD2B RECQL5 RP11-1348G14.6 EDN3 IGLV3-16 MMP28 PER1 SELENBP1 GLB1L2 FNBP1L MINDY1 ACVR1 HSP90B1 AC255361.1 VEGFA ATP5MC1P3 RP11-486B10.4 ATP4B HOPX JADE1 ARHGAP6 PLA2G4F

Transcription factor: EGR2 (early growth response 2)
